# nuclear-transcribed mRNA catabolic process, exonucleolytic, 3'-5' (GO:0034427)

Organism: Caenorhabditis elegans
Source: WormEnrichr library Coexpression Predicted GO Biological Process 2018
Set type: genes predicted for the term from their co-expression with genes already linked to it

Genes (46):
- tbp-1 (TATA-box-binding protein)
- prp-18 (Pre-mRNA-splicing factor 18)
- taf-11.3 (Transcription initiation factor TFIID subunit 11)
- sut-6 (FHA domain-containing protein)
- sun-1 (Sun domain-containing protein 1)
- rbbp-5 (Retinoblastoma-binding protein homolog 5)
- fem-3 (Sex-determination protein fem-3)
- F40F8.11 (NADAR domain-containing protein)
- nse-4 (Non-structural maintenance of chromosomes element 4)
- rad-51 (DNA repair protein RAD51 homolog)
- got-2.1 (Aspartate aminotransferase)
- snpc-1.2 (SNAPc (Small Nuclear RNA Activating Complex) homolog)
- psmd-9 (putative 26S proteasome non-ATPase regulatory subunit 9)
- C17G10.1 (uS12 prolyl 3-hydroxylase)
- F44B9.8 (putative replication factor C subunit 5)
- mdt-20 (Mediator of RNA polymerase II transcription subunit 20)
- ima-1 (Importin subunit alpha-1)
- idi-1 (isopentenyl-diphosphate Delta-isomerase)
- uri-1 (Unconventional prefoldin RPB5 interactor)
- cdk-1 (Cyclin-dependent kinase 1)
- cep-1 (Transcription factor cep-1)
- ari-1.4 (Ariadne domain-containing protein;RBR-type E3 ubiquitin transferase)
- metl-1 (tRNA (guanine-N(7)-)-methyltransferase)
- cku-70 (Ku domain-containing protein)
- gtf-2H2C (General transcription factor IIH subunit 2)
- shq-1 (Protein SHQ1 homolog)
- plk-1 (Serine/threonine-protein kinase plk-1)
- ssup-72 (RNA polymerase II subunit A C-terminal domain phosphatase ssup-72)
- aos-1 (SUMO-activating enzyme subunit aos-1)
- fsn-1 (F-box/SPRY domain-containing protein 1)
- mtcu-1 (TrmE-type G domain-containing protein)
- cas-2 (C-CAP/cofactor C-like domain-containing protein)
- ccnk-1 (Cyclin-like domain-containing protein)
- eri-1 (3'-5' exonuclease eri-1)
- pgs-1 (CDP-diacylglycerol--glycerol-3-phosphate 3-phosphatidyltransferase)
- chn-1 (E3 ubiquitin-protein ligase CHIP)
- sds-22 (Protein phosphatase 1 regulatory subunit SDS22 homolog)
- usp-46 (Ubiquitin carboxyl-terminal hydrolase 46)
- exo-3 (DNA-(apurinic or apyrimidinic site) endonuclease;exodeoxyribonuclease III)
- dscc-1 (Sister chromatid cohesion protein DCC1)
- psf-1 (putative DNA replication complex GINS protein PSF1)
- apc-10 (Anaphase-promoting complex subunit 10)
- C27H6.9 (Mitochondrial genome maintenance exonuclease 1)
- orc-5 (Origin recognition complex subunit 5 C-terminal domain-containing protein)
- F56D2.2 (RBR-type E3 ubiquitin transferase)
- gfl-1 (YEATS domain-containing protein)
